# PMC9510610-Table 8.Xlsx-Up down-mRNA

Organism: Homo sapiens
Source: Enrichr library Rummagene signatures
Set type: gene sets mined from supplementary tables of open-access papers
Resource: https://rummagene.com/

Labelled up (50):
ABCG1 CAMKK2 CCL18 CCL3 CCL3L1 CCL3L3 CEACAM1 CEACAM21 CEACAM5 CEACAM6 CEACAM7 CLEC12A CTSD CTSZ DACH1 EPC1 EYA3 FAM43A FHL3 FOSB G0S2 HRK IFI44L IFIT1 IFIT1B
IFIT3 KCNJ2 KLHDC8B LY6E MAL MGRN1 MMP9 MYB NR4A2 OAS3 PBX2 PGM5 PMP22 PSG1 PSG3 PSG4 PSG6 PSG7 PSG8 PSG9 PTGS2 SERPING1 TAF15 TFF3 TMEM140

Study: PMC9510610
